positive regulation of constitutive secretory pathway
Rattus norvegicus, Gene Ontology annotations

Any process that activates or increases the frequency, rate or extent of constitutive secretory pathway.

Identifier: GO:1903435
Synonyms: up regulation of constitutive secretory pathway; up-regulation of constitutive secretory pathway; upregulation of constitutive secretory pathway
Parent terms: is a positive regulation of exocytosis; is a regulation of constitutive secretory pathway
Regulates: positively regulates constitutive secretory pathway
Aspect: biological process
Evidence codes: ISO sequence orthology

Genes annotated directly (1):
- Rab27a (RAB27A, member RAS oncogene family): involved in, ISO
